Organism: Gallus gallus
Source: Gene Ontology annotations
Aspect: biological process
Evidence codes: IEA electronic annotation

Genes annotated directly: involved in, IEA (19):
- GUCY2D (guanylate cyclase 2D, retinal)
- A0A8V0Z941
- GUCY1A2 (guanylate cyclase 1 soluble subunit alpha 2)
- ADCY3 (adenylate cyclase 3)
- GUCY1B3 (guanylate cyclase 1 soluble subunit beta)
- GUCY1A3 (guanylate cyclase 1 soluble subunit alpha)
- ADCY6 (adenylate cyclase 6)
- ADCY1 (adenylate cyclase 1)
- NPR2 (natriuretic peptide receptor 2)
- ADCY2 (adenylate cyclase 2)
- GUCY2C (guanylate cyclase 2C)
- A0A8V0Y3Y6
- ADCY8 (adenylate cyclase 8)
- LOC107055115
- ADCY7 (adenylate cyclase 7)
- LOC431640 (natriuretic peptide receptor A/guanylate cyclase A-like)
- GUCY1B4 (guanylate cyclase 1, soluble, beta 4)
- ADCY9 (adenylate cyclase 9)
- ADCY5 (adenylate cyclase 5)

Further genes annotated to more specific terms (2):
NPPA, NPPC

GO term: cyclic nucleotide biosynthetic process
The chemical reactions and pathways resulting in the formation of a cyclic nucleotide, a nucleotide in which the phosphate group is in diester linkage to two positions on the sugar residue.
Identifier: GO:0009190
Synonyms: cyclic nucleotide anabolism; cyclic nucleotide biosynthesis; cyclic nucleotide formation; cyclic nucleotide synthesis
Parent terms: is a nucleotide biosynthetic process; is a cyclic nucleotide metabolic process
Child terms with annotated genes: cAMP biosynthetic process (8); cGMP biosynthetic process (12)
